Organism: Homo sapiens
Source: Enrichr library huMAP
Set type: proteins that physically interact with the named protein or belong to its complex
Resource: http://proteincomplexes.org/

Genes (15):
- COPS3 (COP9 signalosome subunit 3)
- CUL2 (cullin 2)
- RBX1 (ring-box 1)
- COPS7A (COP9 signalosome subunit 7A)
- COPS5 (COP9 signalosome subunit 5)
- COPS7B (COP9 signalosome subunit 7B)
- CUL4B (cullin 4B)
- LRR1 (leucine rich repeat protein 1)
- COPS8 (COP9 signalosome subunit 8)
- COPS4 (COP9 signalosome subunit 4)
- DDB2 (damage specific DNA binding protein 2)
- DCAF11 (DDB1 and CUL4 associated factor 11)
- COPS6 (COP9 signalosome subunit 6)
- CUL4A (cullin 4A)
- COPS2 (COP9 signalosome subunit 2)

Gene set: GPS1
